anterior gonadal sheath cell
Caenorhabditis elegans, WormBase anatomy annotations

any of sheath cells of the anterior gonad arm.

Identifier: WBbt:0006871
Parent terms: is a gonadal sheath cell; part of anterior gonad arm
Child terms with annotated genes: gon herm dish A (1); gon herm prsh A (1)

Genes expressed here (4):
- unc-27 (Troponin I 2): WBPaper00036137 | enriched, WBPaper00061651
- sorb-1 (SH3 domain-containing protein;Sorbin and SH3 domain-containing protein 1 homolog): WBPaper00053155
- ddo-3 (D-aspartate oxidase 3): WBPaper00055548 | enriched, WBPaper00061651
- tni-1 (Troponin I 1): WBPaper00036137

Genes expressed here: enriched, WBPaper00061651 (150):
aass-1, act-3, act-4, aldo-2, anc-1, ant-1.1, aqp-7, asb-2, asg-2, atp-1, atp-2, atp-6, B0001.2, B0513.4, B0545.4, bcat-1, best-20, C08A9.11, C15H9.9, C17G1.2, C27A7.5, C35B1.5, C39D10.7, C44C1.1, C47D12.5,
cal-5, chdp-1, cht-3, cle-1, cox-5A, cox-5B, cox-6B, ctc-3, ctg-1, cth-2, ctsa-1.1, cutl-26, cyn-5, CYTB, dhs-21, eef-1A.1, eef-1B.1, eef-1G, efhd-1, emb-9, ent-2, F14H12.6, F14H12.7, F14H12.8, F16C3.2,
F23H11.5, F29B9.11, F36A2.7, F44A2.5, F46H5.3, F46H5.7, F49E2.2, far-2, fasn-1, fmo-4, frm-1, gale-1, got-2.2, hprt-1, hrg-11.4, iff-2, inx-8, inx-9, K07A1.13, lbp-5, lbp-6, lea-1, lec-5, let-2, lev-11,
MTCE.7, mxt-1, ND4, ND6, ndfl-4, ndk-1, nmy-2, ost-1, perm-2, perm-4, perm-5, plag-15, pod-2, pqn-22, pqn-48, pugs-6, R04F11.2, R05D3.9, R11H6.4, rme-1, rnh-1.3, rpl-10a, rpl-11.2, rpl-13, rpl-14,
rpl-17, rpl-18, rpl-23, rpl-27A, rpl-35, rpl-36, rpl-36A, rpl-38, rpl-41.2, rpl-6, rplp-2.1, rps-11, rps-12, rps-14, rps-15, rps-18, rps-19, rps-23, rps-25, rps-26, rps-28, rps-5, rps-7, rps-8, rps-9,
sams-4, sdz-27, sec-61.A, sec-61.B, sec-61.G, skpo-1, spp-10, sri-40, T01D1.4, T04G9.7, T27D12.6, tbh-1, try-14, ttr-51, unc-132, W01A11.1, W04A4.2, W09C3.7, Y32F6A.5, Y32F6A.6, Y38E10A.14, Y69H2.3, Y82E9BR.3, ZK632.10, ZK930.2

Further genes annotated to more specific terms (1):
lin-12
